Gene set: TG(20:4(8Z,11Z,14Z,17Z)/18:1(11Z)/20:5(5Z,8Z,11Z,14Z,17Z))
Species: Homo sapiens
Database: Harmonizome dataset HMDB Metabolites of Enzymes
Link: http://www.hmdb.ca/metabolites/HMDB55582
Set type: metabolite
Association: protein-metabolite associations by manual literature curation
Measurement: association by literature curation

Genes (34):
APOA1, APOA4, APOA5, APOB, APOC3, APOE, CD36, CEL, CES1, CETP, CPT1A, CPT1B, CPT2, DGAT1, DGAT2, LIPA, LIPC, LIPE, LIPF, LIPG, LPL, MGLL, MOGAT1, MOGAT2, MOGAT3,
MTTP, P4HB, PLB1, PNLIP, PNLIPRP1, PNLIPRP2, PNPLA3, PNPLA4, SLC27A1
